Organism: Homo sapiens
Source: miEAA, NPInter mature

microRNAs (13):
- hsa-miR-188-3p
- hsa-miR-193b-3p
- hsa-miR-204-3p
- hsa-miR-211-3p
- hsa-miR-326
- hsa-miR-328-3p
- hsa-miR-330-3p
- hsa-miR-331-3p
- hsa-miR-346
- hsa-miR-532-3p
- hsa-miR-615-3p
- hsa-miR-665
- hsa-miR-6866-3p

microRNA set: NFKBID
